PFOCR Pathway Figure Associations 2024
Organism: Homo sapiens
Source: Harmonizome
Sets of genes/proteins extracted from pathway figures in research publications using optical character recognition, updated for 2024

## PMC3238353__F1
ER stress and activation of the UPR signalling pathways (Pathway Figure Optical Character Recognition, )
Genes: ATF4, ATF6, ELF2

## PMC2945811__F1
FA-regulated ICL repair (Pathway Figure Optical Character Recognition, )
Genes: ATR, ATRIP, FAAP24, FAN1, FANCM

## PMC2905627__F7
Schematic diagram demonstrates intracellular signaling events in the Ras/ERK1/2 pathway as well as the upstream and downstream cascades activated by GDNF in the C18-4 cells (Pathway Figure Optical Character Recognition, )
Genes: ATF1, CDK2, GDNF, GFRA1, GRB2, RET

## PMC2884164__F9
ERK/MAPK signaling pathway that is involved with pituitary adenoma comparative-proteomic data (Pathway Figure Optical Character Recognition, )
Genes: ATE1, BAD, MOS, SRF

## PMC3097943__F1
Role IL-6 signaling in CCA inflammation-related epigenetic regulation (Pathway Figure Optical Character Recognition, )
Genes: DNMT1, EGFR, JAK1, MAP3K8, NF2, STAT3

## PMC2706609__F1
ERK1/2 pathway in airway epithelial cell responses to cigarette smoke (Pathway Figure Optical Character Recognition, )
Genes: EGF, EGFR, GRB2, MMP1, RAF1, SP1

## PMC3092286__F1
Nonlinear signaling through the PI3K-Akt pathway (Pathway Figure Optical Character Recognition, )
Genes: PDK1, PTEN, RHEB

## PMC2930664__F1
One-Carbon Metabolism and Alzheimer's Disease: Focus on Epigenetics (Pathway Figure Optical Character Recognition, )
Genes: CBS, MTHFR, MTR, MTRR, RFC1, TYMS

## PMC3018162__F1
Schematic and mathematical representations of the main model assumptions (Pathway Figure Optical Character Recognition, )
Genes: GAA, IK, SI

## PMC2873055__F9
ACBD3-mediated signaling pathway and cellular regulation (Pathway Figure Optical Character Recognition, )
Genes: ACBD3, NUMB, PRKAR1A, TSPO

## PMC2943318__F7
Ulk3 function in Shh signaling pathway (Pathway Figure Optical Character Recognition, )
Genes: GLI2, PTCH1, SHH, SMO, SUFU, ULK3

## PMC2756491__F8
PPARA/p16INK4a Pathway inhibits Vascular Smooth Muscle Cell Proliferation by repressing Cell Cycle-dependent Telomerase Activation (Pathway Figure Optical Character Recognition, )
Genes: CDK4, CDK6, PPARA, TERT

## PMC3206016__F9
Putting into Practice Domain-Linear Motif Interaction Predictions for Exploration of Protein Networks (Pathway Figure Optical Character Recognition, )
Genes: ARHGAP6, MAGI1, NET1, RHOA

## PMC2895369__F1
High-flux and low-flux systems of electron transfer pathways (Pathway Figure Optical Character Recognition, )
Genes: FES, GPX1, GPX4

## PMC2854308__F1
Signaling complexes induced by TNFA to mediate NFKB activation, apoptosis and necroptosis (Pathway Figure Optical Character Recognition, )
Genes: CYLD, FADD, TRADD, TRAF2

## PMC3098223__F1
Integrative Analysis of Transgenic Alfalfa (Medicago sativa L.) Suggests New Metabolic Control Mechanisms for Monolignol Biosynthesis (Pathway Figure Optical Character Recognition, )
Genes: CAD, CCR1, CCR2, COMT

## PMC2974775__F4
Ca2+ waves activate transcription factor NFAT that in turn controls cell cycle (Pathway Figure Optical Character Recognition, )
Genes: MYC, ORAI1, STIM1

## PMC2891946__F7
Crosstalks between EPCR, PAR-1, S1P1, and Tie2 (Pathway Figure Optical Character Recognition, )
Genes: CAV1, PC, RAC1, RHOA, TH

## PMC3126159__F4
Temporal regulation of apoptosis in SeV-infected cells by PI3K (Pathway Figure Optical Character Recognition, )
Genes: APAF1, BAX, IRF3, RIGI, TBK1, XIAP

## PMC3216277__F5
Pathways underlying the absorption of cholesterol from the intestinal lumen and its delivery to the liver (Pathway Figure Optical Character Recognition, )
Genes: ABCG5, ABCG8, ACAT2, NPC1L1

## PMC3142070__F4
Cause and metabolic consequences of fatty liver (Pathway Figure Optical Character Recognition, )
Genes: APOB, DGAT2, ELOVL6, PPARA, SHBG

## PMC2898418__F10
Schematic pathway of IL-8-mediated NAADP formation by CD38 in LAK cells (Pathway Figure Optical Character Recognition, )
Genes: CD38, GC, LCK, PLCB2, TRPM2

## PMC2704458__F2
Histone Acetylation in Drug Addiction (Pathway Figure Optical Character Recognition, )
Genes: CDK5, FOSB, HDAC1, HDAC5

## PMC2933269__F1
Activin signaling regulates transcription of the FSHB gene (Pathway Figure Optical Character Recognition, )
Genes: FSHB, SMAD3, SMAD4, SMAD7

## PMC3217209__F1
Insulin Resistance, Hyperglycemia, and Atherosclerosis (Pathway Figure Optical Character Recognition, )
Genes: APOB, MTOR, PIR, VCAM1

## PMC3004524__F4
Model of pri-miRNA processing and localization (Pathway Figure Optical Character Recognition, )
Genes: AGO2, DROSHA, RAN

## PMC2799800__F1
Scheme of the model for the mammalian cell cycle (Pathway Figure Optical Character Recognition, )
Genes: CDC20, CDH1, SKP2

## PMC3028977__F6
CD36 contributes to inflammation and impaired insulin signalling in adipocytes and macrophages (Pathway Figure Optical Character Recognition, )
Genes: CD36, FYN, LYN

## PMC2858906__F1
Main steps and key regulators in blood and lymphatic vasculature development (Pathway Figure Optical Character Recognition, )
Genes: ETV2, PROX1, SOX18

## PMC2878012__F5
Model for the role of SQSTM1 in regulating the integrity of the Keap1-Nrf2 cell defense pathway (Pathway Figure Optical Character Recognition, )
Genes: CUL3, KEAP1, SQSTM1

